Compound: PD229899
Species: Homo sapiens
Database: Probes & Drugs

Targets (7):
- ALDH1A1 (aldehyde dehydrogenase 1 family member A1): biochemical pActivity 4.65
- AMPC: biochemical pActivity 4.35
- FTL (ferritin light chain): biochemical pActivity 4.55
- HSD17B10 (hydroxysteroid 17-beta dehydrogenase 10): biochemical pActivity 4.4
- MAPT (microtubule associated protein tau): biochemical pActivity 4.65
- RORC (RAR related orphan receptor C): biochemical pActivity 5.05
- TGR: biochemical pActivity 4.45
